# nurse cell (part 2 of 2)

Organism: Drosophila melanogaster
Source: Alliance of Genome Resources curated wild-type expression

One of a group of 15 germ cells that lie anterior to the oocyte within the egg chamber. Their cytoplasm is contiguous with the oocyte via ring canals.

Genes expressed here, continued:
- Lis-1: (oogenesis stage S10, northern) PMID:10498683; (oogenesis stage S8, RNA in situ) PMID:10993674; 5 more
- lncRNA:Hsromega: (oogenesis, RNA in situ) PMID:8641048; (oogenesis, in situ reporter) PMID:8641048
- loco (locomotion defects): (oogenesis stage S13C, RNA in situ) PMID:11731228; (oogenesis stage S10, RNA in situ) PMID:11731228; 10 more
- loj: (adult stage, immunohistochemistry) PMID:17131401; (adult stage, RNA in situ) PMID:17131401; 6 more
- lok: (oogenesis stage S7, northern) PMID:9507063; (oogenesis stage S12A, northern) PMID:9507063; 21 more
- lolal: (adult stage, RNA in situ) PMID:27401231; (oogenesis, RNA in situ) PMID:27401231
- lost: (oogenesis stage S7, in situ reporter) PMID:21752933; (oogenesis, in situ reporter); 4 more
- Lpin: (adult stage, immunohistochemistry) PMID:21300783; (oogenesis, immunohistochemistry) PMID:20977671
- LpR1: (oogenesis stage S8, RNA in situ) PMID:21347279; (oogenesis stage S10, RNA in situ) PMID:21347279; 14 more
- LpR2: (oogenesis stage S10B, immunohistochemistry) PMID:21347279; (oogenesis stage S10, RNA in situ) PMID:21347279; 20 more
- lqfR: (oogenesis, immunohistochemistry) PMID:22043285
- lwr: (oogenesis stage S10, RNA in situ) PMID:18755298; (oogenesis stage S5, RNA in situ) PMID:18755298; 8 more
- mael: (oogenesis stage S8, immunohistochemistry) PMID:9409682; (oogenesis stage S6, immunohistochemistry) PMID:9409682; 7 more
- mago: (adult stage, northern) PMID:8026338; (oogenesis, northern) PMID:8026338; 4 more
- mam: (oogenesis stage S5, RNA in situ) PMID:8919747; (oogenesis stage S6, RNA in situ) PMID:8919747; 6 more
- Marf: (adult stage, RNA in situ) PMID:12128227; (oogenesis, RNA in situ) PMID:12128227
- mars (mars): (adult stage, RNA in situ) PMID:15261830; (oogenesis stage S10, RNA in situ) PMID:15261830
- Mat89Ba: (adult stage, northern) PMID:9799434; (oogenesis stage S10, northern) PMID:9799434; 1 more
- mav: (oogenesis stage S13D, RNA in situ) PMID:10906462; (oogenesis stage S12A, RNA in situ) PMID:10906462; 11 more
- me31B: (oogenesis, in situ reporter) PMID:20452345; (oogenesis, immunohistochemistry) PMID:11546740; 1 more
- MED6: (adult stage, immunohistochemistry) PMID:11438678
- MEP-1: (oogenesis, immunohistochemistry) PMID:19165147
- Mgstl: (oogenesis, in situ reporter) PMID:12324946; (adult stage, in situ reporter) PMID:12324946
- Mi-2 (Mi-2): (oogenesis, immunohistochemistry) PMID:19165147
- mira: (oogenesis stage S6, RNA in situ) PMID:18930123; (oogenesis stage S4, RNA in situ) PMID:18930123; 5 more
- mri: (oogenesis stage S10B, RNA in situ) PMID:17486548; (oogenesis stage S10A, RNA in situ) PMID:17486548; 3 more
- msk: (adult stage, immunohistochemistry) PMID:23885126
- msps: (oogenesis stage S6, immunohistochemistry) PMID:15530399; (oogenesis stage S10, immunohistochemistry) PMID:15530399; 10 more
- MsrA: (adult stage, transcript expression) PMID:1295740; (oogenesis, transcript expression) PMID:1295740
- mtrm: (oogenesis stage S10B, immunohistochemistry) PMID:18052611; (oogenesis stage S6, immunohistochemistry) PMID:18052611; 9 more
- mts: (adult stage, RNA in situ) PMID:1320961; (oogenesis, RNA in situ) PMID:1320961
- mus304: (oogenesis stage S13B, RNA in situ) PMID:10733527; (oogenesis stage S12A, RNA in situ) PMID:10733527; 18 more
- mxt: (oogenesis stage S8, immunohistochemistry) PMID:23716590
- Myb: (adult stage, RNA in situ) PMID:8943042; (oogenesis, RNA in situ) PMID:8943042
- Myc: (oogenesis stage S10, RNA in situ) PMID:14993190; (adult stage, RNA in situ) PMID:14993190
- N: (adult stage, immunohistochemistry) PMID:8462854; (oogenesis, immunohistochemistry) PMID:8462854
- nanos: (oogenesis stage S5, RNA in situ) PMID:7515724; (oogenesis stage S10A, RNA in situ) PMID:7515724; 6 more
- ND-ACP: (adult stage, northern) PMID:10394906; (oogenesis stage S10, northern) PMID:10394906; 1 more
- neb: (adult stage, northern) PMID:9396743; (oogenesis, northern) PMID:9396743
- Nepl3: (oogenesis stage S10, RNA in situ) PMID:23545328; (oogenesis stage S9, RNA in situ) PMID:23545328; 9 more
- nonA (no on or off transient A): (adult stage, protein expression) PMID:2495915; (oogenesis, in situ reporter) PMID:25294943; 1 more
- Nop60B (Nucleolar protein at 60B): (oogenesis stage S11, RNA in situ) PMID:9829824; (oogenesis stage S9, RNA in situ) PMID:9829824; 22 more
- Nrg: (oogenesis, in situ reporter); (adult stage, in situ reporter)
- nrv2: (oogenesis, in situ reporter); (adult stage, in situ reporter)
- Ns3: (adult stage, immunohistochemistry) PMID:23436180; (oogenesis stage S8, immunohistochemistry) PMID:23436180
- nsl1: (oogenesis, in situ reporter) PMID:20095054
- Nup154: (oogenesis stage S10, RNA in situ) PMID:11061421
- Nup44A: (oogenesis, RNA in situ) PMID:21521741
- nvd (neverland): (oogenesis, RNA in situ) PMID:16763204
- oaf: (oogenesis, in situ reporter) PMID:7768442; (adult stage, RNA in situ) PMID:7768442; 2 more
- opm (opossum): (adult stage, RNA in situ) PMID:17131401; (oogenesis stage S10, RNA in situ) PMID:17131401; 1 more
- orb: (adult stage, RNA in situ) PMID:1638994; (oogenesis stage S8, immunohistochemistry) PMID:7523244; 4 more
- orb2: (oogenesis stage S10, RNA in situ) PMID:21900268; (oogenesis stage S8, immunohistochemistry) PMID:21900268; 4 more
- Orc1: (oogenesis stage S10A, immunohistochemistry) PMID:10228158; (oogenesis stage S7, immunohistochemistry) PMID:10228158; 5 more
- osk: (oogenesis stage S12B, in situ reporter) PMID:25808493; (oogenesis stage S12C, in situ reporter) PMID:25808493; 14 more
- otu: (oogenesis, in situ reporter) PMID:1511891; (adult stage, immunohistochemistry) PMID:1737618; 4 more
- ovo: (oogenesis stage S10, RNA in situ) PMID:7935398; (oogenesis stage S8, in situ reporter) PMID:7748792; 4 more
- p24-1 (p24-related-1): (oogenesis stage S7, RNA in situ) PMID:17131401; (oogenesis stage S10, RNA in situ) PMID:17131401; 3 more
- p53: (oogenesis stage S10, RNA in situ) PMID:10860994; (oogenesis stage S10, nuclease protection assay) PMID:10860994; 6 more
- pAbp: (oogenesis stage S10, in situ reporter) PMID:21782810
- Paics (PAICS bifunctional enzyme): (oogenesis, in situ reporter) PMID:25294943
- papi: (oogenesis, immunohistochemistry) PMID:21447556
- par-1: (adult stage, immunohistochemistry) PMID:10878812; (oogenesis, RNA in situ) PMID:10830165; 2 more
- Parp1: (oogenesis stage S10, northern) PMID:9565614; (adult stage, northern) PMID:9565614
- pav: (adult stage, immunohistochemistry) PMID:11865028; (adult stage, in situ reporter) PMID:11865028
- Pc: (oogenesis stage S9, immunohistochemistry) PMID:8095152; (oogenesis stage S14, immunohistochemistry) PMID:8095152; 14 more
- pcm: (oogenesis stage S2, immunohistochemistry) PMID:18708044; (oogenesis stage S4, immunohistochemistry) PMID:18708044; 16 more
- Pdi (Protein disulfide isomerase): (oogenesis, in situ reporter) PMID:17327273; (adult stage, in situ reporter) PMID:17327273; 2 more
- Pebp1: (oogenesis, immunohistochemistry) PMID:19309003
- ph-d: (oogenesis stage S5, RNA in situ) PMID:28305949; (oogenesis stage S2, RNA in situ) PMID:28305949; 9 more
- ph-p: (oogenesis stage S2, RNA in situ) PMID:28305949; (adult stage, RNA in situ) PMID:28305949; 9 more
- Pka-C1: (oogenesis, RNA in situ) PMID:7734392; (adult stage, RNA in situ) PMID:7734392
- Pka-R1 (Protein kinase, cAMP-dependent, regulatory subunit type 1): (adult stage, immunohistochemistry) PMID:14993189; (oogenesis, immunohistochemistry) PMID:14993189
- Plod: (adult stage, RNA in situ) PMID:23369713; (oogenesis stage S8, RNA in situ) PMID:23369713; 1 more
- plx: (adult stage, RNA in situ) PMID:8654926; (oogenesis, RNA in situ) PMID:8654926
- PolA1: (oogenesis, immunohistochemistry) PMID:1429896; (adult stage, immunohistochemistry) PMID:1429896
- Pp2A-29B (Protein phosphatase 2A at 29B): (oogenesis, RNA in situ) PMID:1320961; (adult stage, RNA in situ) PMID:1320961
- Prat (Phosphoribosylamidotransferase): (oogenesis stage S4, immunohistochemistry) PMID:15611171; (oogenesis stage S6, immunohistochemistry) PMID:15611171; 5 more
- Prip: (adult stage, RNA in situ) PMID:15056610; (oogenesis stage S9, RNA in situ) PMID:15056610; 2 more
- Prp3 (Precursor RNA processing 3): (adult stage, immunohistochemistry) PMID:12442900
- psidin: (oogenesis stage S9, RNA in situ) PMID:21406550
- Psn: (oogenesis, northern) PMID:9141085; (adult stage, northern) PMID:9141085; 1 more
- Pur-alpha: (oogenesis stage S9, immuno EM) PMID:22614836; (adult stage, immunohistochemistry) PMID:22614836; 5 more
- put: (oogenesis, northern) PMID:8415726; (adult stage, northern) PMID:8415726
- Pym: (adult stage, immunohistochemistry) PMID:24967911
- qin: (oogenesis, immunohistochemistry) PMID:22157814
- qkr58E-3: (oogenesis, immunohistochemistry) PMID:16834570
- qua: (oogenesis, immunohistochemistry) PMID:8044841; (adult stage, immunohistochemistry) PMID:8044841; 2 more
- RanBPM: (oogenesis, immunohistochemistry) PMID:18762575
- RapGAP1: (oogenesis stage S6, in situ reporter) PMID:12324946; (oogenesis stage S8, in situ reporter) PMID:12324946; 9 more
- Ras64B: (adult stage, in situ reporter) PMID:8404533; (oogenesis, in situ reporter) PMID:8404533
- Rbp6 (RNA-binding protein 6): (adult stage, immunohistochemistry) PMID:23209605
- Rbp9: (adult stage, immunohistochemistry) PMID:23884443; (oogenesis stage S1, immunohistochemistry) PMID:23884443; 2 more
- Rcc1: (oogenesis, transcript expression) PMID:2022188; (oogenesis, protein expression) PMID:2022188; 2 more
- RecQ4: (oogenesis stage S5, in situ reporter) PMID:18755177; (oogenesis stage S4, in situ reporter) PMID:18755177; 3 more
- RecQ5 (RecQ5 helicase): (adult stage, northern) PMID:10778736; (oogenesis stage S10, northern) PMID:10778736
- ref(2)P: (oogenesis stage S7, immunohistochemistry) PMID:25183816; (oogenesis stage S6, immunohistochemistry) PMID:25183816; 1 more
- Rel: (adult stage, RNA in situ) PMID:10619029; (oogenesis, RNA in situ) PMID:10619029
- Ret: (adult stage, RNA in situ) PMID:11158593
- retn: (adult stage, immunohistochemistry) PMID:10477301
- Rif1: (oogenesis, immunohistochemistry) PMID:26022086
- rig: (oogenesis, immunohistochemistry) PMID:20452345
- RNaseZ (Ribonuclease Z): (oogenesis stage S4, in situ reporter) PMID:23867108; (oogenesis stage S7, in situ reporter) PMID:23867108; 11 more
- Rnp4F: (oogenesis stage S12A, RNA in situ) PMID:8983176; (oogenesis stage S7, RNA in situ) PMID:8983176; 17 more
- Rop: (adult stage, in situ reporter) PMID:8404533; (oogenesis, in situ reporter) PMID:8404533
- rost: (adult stage, northern) PMID:9230076; (oogenesis, northern) PMID:9230076
- rpk: (oogenesis stage S10, RNA in situ) PMID:9545267
- RpL10Aa: (oogenesis stage S6, immunohistochemistry) PMID:21726559; (oogenesis stage S11, immunohistochemistry) PMID:21726559; 12 more
- RpL10Ab (Ribosomal protein L10Ab): (oogenesis stage S7, immunohistochemistry) PMID:21726559; (oogenesis stage S10, immunohistochemistry) PMID:21726559; 12 more
- RpS2: (oogenesis, northern) PMID:7982558; (adult stage, northern) PMID:7982558
- Rpt2: (oogenesis, immunohistochemistry) PMID:16410550
- RtGEF: (oogenesis, RNA in situ) PMID:9073073; (adult stage, RNA in situ) PMID:9073073
- Rtnl1: (adult stage, in situ reporter) PMID:17327273; (oogenesis, in situ reporter) PMID:17327273
- Saf-B: (oogenesis, RNA in situ) PMID:20422039
- Scox: (oogenesis stage S6, RNA in situ) PMID:20388558; (oogenesis stage S11, RNA in situ) PMID:20388558; 10 more
- Sec5: (oogenesis stage S3, immunohistochemistry) PMID:15728258; (oogenesis stage S4, immunohistochemistry) PMID:15728258
- Sec61alpha: (adult stage, in situ reporter) PMID:17327273; (oogenesis, in situ reporter) PMID:17327273
- Sema1b: (adult stage, northern) PMID:10704872; (oogenesis stage S10, northern) PMID:10704872
- Sema5c: (oogenesis stage S10, northern) PMID:10704872; (adult stage, northern) PMID:10704872
- Shark (SH2 ankyrin repeat kinase): (oogenesis, RNA in situ) PMID:10716948
- shi: (adult stage, transcript expression) PMID:1478960; (oogenesis, transcript expression) PMID:1478960
- shn: (oogenesis, RNA in situ) PMID:7774017; (adult stage, RNA in situ) PMID:7774017
- shu: (adult stage, RNA in situ) PMID:10978289; (oogenesis stage S10, RNA in situ) PMID:10978289
- sktl: (oogenesis, RNA in situ) PMID:27747405
- slmb: (oogenesis, in situ reporter) PMID:15857915
- Smn (survival motor neuron): (oogenesis, immunohistochemistry) PMID:18791638; (oogenesis, RNA in situ) PMID:12783845
- sn: (oogenesis stage S10B, immunohistochemistry) PMID:25808493; (adult stage, immunohistochemistry) PMID:25808493; 3 more
- solo: (adult stage, in situ reporter) PMID:23874232; (oogenesis stage S5, in situ reporter) PMID:23874232
- sov (small ovary): (oogenesis, in situ reporter) PMID:31558581
- Sp1: (oogenesis, RNA in situ) PMID:10559487; (adult stage, RNA in situ) PMID:10559487
- spn-E: (adult stage, northern) PMID:7590230; (oogenesis, northern) PMID:7590230
- Spn88Ea: (oogenesis, immunohistochemistry) PMID:18956323
- spoon: (oogenesis stage S1, immunohistochemistry) PMID:21983075; (oogenesis stage S3, immunohistochemistry) PMID:21983075; 7 more
- Sps2: (adult stage, northern) PMID:11258485; (oogenesis, RNA in situ) PMID:11258485; 2 more
- sqd: (oogenesis, immunohistochemistry) PMID:19100729
- Src64B: (oogenesis, immunohistochemistry) PMID:9660965; (adult stage, immunohistochemistry) PMID:9660965
- sro: (oogenesis, RNA in situ) PMID:20501590
- Sry-beta: (oogenesis stage S2, in situ reporter) PMID:7700229; (oogenesis stage S5, in situ reporter) PMID:7700229; 5 more
- Sry-delta: (oogenesis stage S1, RNA in situ) PMID:2511050; (adult stage, immunohistochemistry) PMID:2511050; 11 more
- Ssrp: (oogenesis, RNA in situ) PMID:7688122; (adult stage, RNA in situ) PMID:7688122
- Stam: (oogenesis stage S10B, RNA in situ) PMID:10231582; (oogenesis stage S13B, RNA in situ) PMID:10231582; 17 more
- Start1: (oogenesis stage S10, RNA in situ) PMID:14745013; (adult stage, RNA in situ) PMID:14745013
- stau: (oogenesis stage S13B, immunohistochemistry) PMID:1712672; (oogenesis stage S13, immunohistochemistry) PMID:1712672; 17 more
- stg: (oogenesis, RNA in situ) PMID:1606618; (adult stage, RNA in situ) PMID:1606618
- stil: (oogenesis, RNA in situ) PMID:9093851; (oogenesis stage S10, immunohistochemistry) PMID:10101125; 19 more
- stmA: (oogenesis stage S2, RNA in situ) PMID:9883579; (adult stage, RNA in situ) PMID:9883579; 4 more
- Strica: (adult stage, RNA in situ) PMID:11550090; (oogenesis stage S10, RNA in situ) PMID:11550090
- stwl: (oogenesis, immunohistochemistry) PMID:23341925; (oogenesis stage S6, immunohistochemistry) PMID:8631271; 7 more
- su(Hw): (oogenesis, immunohistochemistry) PMID:23884443; (oogenesis, immunohistochemistry) PMID:21651900; 1 more
- Sumo (Small ubiquitin like modifier): (oogenesis stage S4, RNA in situ) PMID:18755298; (oogenesis stage S2, RNA in situ) PMID:18755298; 8 more
- swa: (oogenesis stage S10B, northern) PMID:3145902; (oogenesis stage S4, northern) PMID:3145902; 8 more
- Syx1A: (oogenesis stage S7, immunohistochemistry) PMID:8978057; (oogenesis stage S5, immunohistochemistry) PMID:8978057; 7 more
- Tab2: (oogenesis stage S3, in situ reporter) PMID:12324946; (oogenesis stage S4, in situ reporter) PMID:12324946; 5 more
- Tbp: (oogenesis, immunohistochemistry) PMID:17015475
- TER94: (oogenesis, northern) PMID:10564274; (adult stage, northern) PMID:10564274; 1 more
- Tet: (oogenesis, immunohistochemistry) PMID:25936838
- tgy: (adult stage, RNA in situ) PMID:18985719
- Thor: (adult stage, northern) PMID:10811906; (oogenesis, northern) PMID:10811906
- tkv: (adult stage, RNA in situ) PMID:8044839; (oogenesis, RNA in situ) PMID:8044839
- Tlk: (oogenesis, immunohistochemistry) PMID:26510500; (adult stage, RNA in situ) PMID:14561777; 2 more
- Tm1: (oogenesis stage S12, RNA in situ) PMID:7958428; (adult stage, immunohistochemistry) PMID:27396338; 8 more
- tor: (adult stage, RNA in situ) PMID:2927509; (oogenesis, RNA in situ) PMID:2927509
- tral: (adult stage, immunohistochemistry) PMID:17327273; (oogenesis, immunohistochemistry) PMID:17327273
- trbl: (oogenesis stage S7, immunohistochemistry) PMID:23305818; (oogenesis stage S9, immunohistochemistry) PMID:23305818; 7 more
- Trf2: (oogenesis, immunohistochemistry) PMID:17015475
- trk: (adult stage, RNA in situ) PMID:7590233; (oogenesis, RNA in situ) PMID:7590233
- trol: (oogenesis stage S6, RNA in situ) PMID:12203732; (oogenesis stage S2, RNA in situ) PMID:12203732; 4 more
- trr: (oogenesis stage S10B, RNA in situ) PMID:10354481; (oogenesis stage S12B, RNA in situ) PMID:10354481; 15 more
- tsr: (oogenesis stage S10, immunohistochemistry) PMID:21205790; (oogenesis stage S9, immunohistochemistry) PMID:21205790
- twe: (oogenesis stage S11, transcript expression) PMID:1286615; (oogenesis stage S8, transcript expression) PMID:1286615; 18 more
- tws: (oogenesis stage S14, transcript expression) PMID:8382567; (oogenesis stage S13D, transcript expression) PMID:8382567; 36 more
- Uba2: (oogenesis stage S9, RNA in situ) PMID:18755298; (oogenesis stage S4, RNA in situ) PMID:18755298; 8 more
- Uch: (oogenesis, RNA in situ) PMID:7683284; (adult stage, RNA in situ) PMID:7683284
- Ulp1: (oogenesis stage S8, RNA in situ) PMID:18755298; (oogenesis stage S6, RNA in situ) PMID:18755298; 8 more
- usp: (oogenesis stage S12C, RNA in situ) PMID:1330482; (oogenesis stage S8, RNA in situ) PMID:1330482; 17 more
- vas: (oogenesis, transcript expression) PMID:3140040; (adult stage, immunohistochemistry) PMID:12479811; 7 more
- Vha16-1: (adult stage, immunohistochemistry) PMID:27412523; (oogenesis stage S10, western) PMID:11206329; 1 more
- Vha68-1: (oogenesis, immunohistochemistry) PMID:27412523; (adult stage, immunohistochemistry) PMID:27412523
- VhaAC45: (adult stage, in situ reporter); (oogenesis, in situ reporter)
- VhaSFD: (adult stage, in situ reporter); (oogenesis, in situ reporter)
- vkg: (oogenesis stage S8, RNA in situ) PMID:23369713; (adult stage, RNA in situ) PMID:23369713; 1 more
- vri: (adult stage, RNA in situ) PMID:9258679; (oogenesis stage S8, RNA in situ) PMID:9258679
- vvl: (oogenesis, RNA in situ) PMID:24945799
- wb: (adult stage, northern) PMID:10189378; (oogenesis, northern) PMID:10189378
- wde: (oogenesis, immunohistochemistry) PMID:19750210
- wdn (wings down): (oogenesis stage S5, immunohistochemistry) PMID:1592256; (oogenesis stage S4, immunohistochemistry) PMID:1592256; 9 more
- x16: (oogenesis, RNA in situ) PMID:10640718; (adult stage, RNA in situ) PMID:10640718
- yemG4: (oogenesis stage S8, dot blot) PMID:2439394; (oogenesis stage S10B, dot blot) PMID:2439394; 4 more
- yemG9.5: (adult stage, RNA in situ) PMID:1699639; (oogenesis, RNA in situ) PMID:1699639
- yin: (adult stage, northern) PMID:9730971; (adult stage, northern) PMID:9038337; 3 more
- yps: (oogenesis stage S9, immunohistochemistry) PMID:10662770; (oogenesis stage S8, immunohistochemistry) PMID:10662770; 10 more
- ytr: (oogenesis stage S9, RNA in situ) PMID:15302597; (oogenesis stage S5, RNA in situ) PMID:15302597; 9 more
- ZAP3: (oogenesis, in situ reporter) PMID:25294943
- zld: (adult stage, RNA in situ) PMID:18931655

Identifier: FBbt:00004878
Synonyms: trophocyte
Parent terms: is a female germline cell; part of egg chamber
Child terms with annotated genes: nurse cell spectrosome (1); nurse cell fusome (1)
